# ZNF841 (zinc finger protein 841)

Organism: Homo sapiens
Source: ChEA3 tissue library, brain
Content: genes co-expressed with the factor in samples of this tissue

Co-expressed genes (300):
WDPCP, RPAP2, ASTN2, MIPOL1, FAM241A, TIGD1, AL023806.1, FRK, ZNF638, HTN1, RP11-118M12.1, KYNU, VPS13B, CYSLTR1, VPS13C, CCDC88A, KPNA5, BLOC1S6, MACF1, ZSCAN30, RP11-749H20.3, MTCO3P40, ATP9B, RP5-874C20.6, FSIP2,
SULT1B1, HTN3, CFLAR, ANKRD36BP2, NEDD4, ARHGAP15, ACOT11, MORC4, GADL1, LDHAL6CP, B4GALNT2, CFAP69, TMEM212, DMD, SOD2, CCDC125, XAF1, LPA, CHD9, SFT2D2, RP11-1394O16.1, TMEM45A, SHISA9, SZT2, KCNE4,
ASB3, ZNF471, TPH2, TRAPPC3L, AP002962.1, ABCC9, TBC1D8B, ADAM32, ZC3H11D, AP000351.13, RP11-153M7.3, AKR1B15, OGA, TMEM182, NOPCHAP1, CSPG4P12, RP11-484L7.2, INTU, CLN5, CAPS2, CYB5R4, RAPGEF2, PARP15, SNTG1, POTEC,
ANKRD36C, ORC4, C4BPB, PTPN4, FAM228B, ATP10B, TRPM7, REXO1L1P, RDH16, MYLK3, TBC1D32, ALPK1, SHPRH, FRYL, TCAF2, LINC02898, ERVW-1, SMG1P1, HDAC9, DNAJC10, PUS7L, FCRL5, ANKRD36, RGPD6, SMG1,
NAV3, IGFL4, APOL4, CCDC144A, AGO3, NBEA, DDX6, ADAMTSL3, NXNL2, KIAA1328, TTN, MAGI2, AC008072.1, PHC3, BAZ2B, SHC4, EPPIN, HERC1, ODF2L, ADGRB3, OPHN1, CPLANE1, PLEKHH2, DST, KMT2C,
ATM, FBXO15, UBR5, EFCAB6, CFAP54, SMG1P3, AP000769.1, RB1CC1, PRELID3BP8, BIRC6, ABCA6, SPATA6L, ABCA9, C8orf34, ZNF292, FMO5, DCLRE1C, DENND4A, ACSM2A, FAM171B, RP1-76C18.1, RP11-536C10.3, GRIA2, MYORG, ANKIB1,
MAGI1, HACE1, CSMD1, SF3B1, CSMD3, REV3L, NF1, ARHGAP21, KCNV1, REL, LRRC7, DZIP3, HYDIN2, SLC22A25, ZNF37A, N4BP2L2, SCART1, GOLGB1, ANKRD20A19P, UNC80, TAOK1, PCMTD1, USP34, MAP2, RUFY3,
TCF4, TEX35, DMTF1, MRPL42, EIF4E, ZNF417, RGPD5, RBM5, UGGT2, ARHGAP5, RABGAP1L, DELEC1, HTRA4, SERTAD4BP, AKT3, SYNE1, CCSER1, RP11-203I2.2, DNAH7, RASEF, ANKRD36B, CTD-2554C21.2, MATR3, BLTP1, RGPD8,
PIKFYVE, CCDC122, STAG2, KMT2E, SUB1, ZBTB44, GRM7, CCDC30, TFPI, BCLAF1, MCTP2, MMP16, MAB21L3, FAM184A, SOX4, ATOSA, CDC42BPA, UBR3, HELB, KLHL24, AL354822.1, WDFY3, LRP1B, CCDC144BP, RP11-47I22.4,
NBEAL1, TOGARAM1, RP11-124L9.2, ZNF562, FTO, TRPS1, AC024560.3, PARGP1, TOGARAM2, MYCBP2, CHD6, ZDHHC17, KCNH7, WSB1, BRD10, CNTNAP3B, ZNF736, SULT1C5P, KLRD1, MGA, PCM1, RP11-110I1.5, MAP4K5, MTHFD1P1, PGAP1,
PPP1R9A, SLC38A6, NFAT5, SYN3, AKAP13, ZNF483, PCDH9, MPDZ, ZMYM2, PPIP5K2, PUM2, NTRK3, RALGAPA1, SPTLC3, TECRL, TP53BP1, CREBRF, UNC79, MAP3K2, SLC30A2, FNTA, UBE3A, CEP170, MCF2L2, ZDBF2,
GCSAML, DPY19L2P2, TNIK, SLC39A10, LRRTM4, EYS, ZNF519, POGZ, RP11-95J11.1, ALMS1, RP11-33B1.1, JMJD1C, SAR1B, RP11-74M13.4, XRN1, SBF2, FUT9, CD46, PPP1R12A, UBR4, SMG1P7, SPDYE5, VPS13A, SNX13, BMS1P1
